Factor XI Deficiency
Homo sapiens, DisGeNET, all sources

UMLS: C4321502
Class: Disease or Syndrome

Score below 0.1, mostly text-mined (6):
F11, COX8A, F3, F9, VWF, NR4A3
